lymph node B cell domain
Mus musculus, Alliance of Genome Resources curated wild-type expression

Identifier: EMAPA:36822
Parent terms: part of lymph node cortex
Aspect: anatomical structure

Genes expressed here (1):
- Cd248 (CD248 antigen, endosialin): (TS28, immunohistochemistry) PMID:17628549
